Borna disease virus 1: curated Gene Ontology annotations
Source: UniProt-GOA
Evidence codes: IPI physical interaction; ISS sequence or structural similarity

identical protein binding (molecular function, GO:0042802)
- M (Matrix protein): enables, IPI with UniProtKB:P0C794 PMID:19237566

host cell cytoplasm (cellular component, GO:0030430)
- P/X (Phosphoprotein): located in, ISS
- M: located in, ISS

host cell mitochondrion (cellular component, GO:0033650)
- P/X: located in, ISS

host cell nucleus (cellular component, GO:0042025)
- P/X: located in, ISS
